Organism: Mus musculus
Source: Mouse Genome Informatics, Mammalian Phenotype annotations of single-gene genotypes

Genes whose perturbation gives this phenotype (9):
- Dhx58 (DExH-box helicase 58): Dhx58<tm1Aki>/Dhx58<tm1Aki> PMID:20080593; Dhx58<tm2.1Aki>/Dhx58<tm2.1Aki> PMID:20080593
- Gt(ROSA)26Sor (gene trap ROSA 26, Philippe Soriano): Gt(ROSA)26Sor<em1(Ube2s)Chaw>/? PMID:32814047
- Ifnar1 (interferon (alpha and beta) receptor 1): Ifnar1<tm1Pjh>/Ifnar1<tm1Pjh> PMID:7479980
- Mmp9 (matrix metallopeptidase 9): Mmp9<tm1Tvu>/Mmp9<tm1Tvu> PMID:18332263
- Stat2 (signal transducer and activator of transcription 2): Stat2<p117>/Stat2<p117> PMID:19272190
- Ticam1 (TIR domain containing adaptor molecule 1): Ticam1<tm1Aki>/Ticam1<tm1Aki> PMID:21239721
- Tlr3 (toll-like receptor 3): Tlr3<tm1Flv>/Tlr3<tm1Flv> PMID:16936008
- Trim65 (tripartite motif-containing 65): Trim65<em1Cya>/Trim65<em1Cya> PMID:28031478
- Tyk2 (tyrosine kinase 2): Tyk2<tm3.1Biat>/Tyk2<tm3.1Biat> PMID:22723949; Tyk2<tm1Biat>/Tyk2<tm1Biat> PMID:22723949

Phenotype: increased susceptibility to Picornaviridae infection induced morbidity/mortality
increased likelihood that an organism will display the expected moribund state caused by a Picornaviridae infection or from components of or toxins produced by a virus from this Family
Identifier: MP:0031040
Synonyms: decreased resistance to Picornaviridae infection induced morbidity/mortality; increased sensitvity to Picornaviridae infection induced morbidity/mortality
Parent terms: is a increased susceptibility to Picornaviridae infection; is a increased susceptibility to Riboviria infection induced morbidity/mortality
